Relations of Homo sapiens SNORD91B in curated interaction databases, through Pathway Commons

SNORD91B interacts with RNA28S5 (IntAct) [PMID 27184079].